Organism: Homo sapiens
Source: Gene Ontology annotations
Aspect: biological process
Evidence codes: IDA direct assay; IMP mutant phenotype

Genes annotated directly (2):
- NKD2 (NKD inhibitor of Wnt signaling pathway 2): involved in, IMP PMID:17553928
- RAB8A (RAB8A, member RAS oncogene family): involved in, IDA PMID:17574030

GO term: Golgi vesicle fusion to target membrane
The joining of the lipid bilayer membrane around a Golgi transport vesicle to the target lipid bilayer membrane.
Identifier: GO:0048210
Synonyms: Golgi-derived vesicle fusion to target membrane
Parent terms: is a vesicle fusion; part of Golgi vesicle transport
